Organism: Homo sapiens
Source: Harmonizome dataset ChEA Transcription Factor Targets
Set type: transcription factor
Association: target gene-transcription factor associations from low-throughput or high-throughput transcription factor functional studies
Measurement: association by data aggregation

Genes (731):
D2HGDH, HIC2, DDIT4, MAP4K3, COX15, SLC10A6, MRPL12, SNAI3, SMARCD2, CTNNBL1, MATR3, ADIPOQ, TRIT1, PNPLA2, CITED2, FAH, PDCD6, DNAJA2, PGRMC1, RMDN2, ECI2, NUDT1, IRX5, ECH1, PRKAG2,
MRM2, SMPD2, DYNLRB1, ASB8, LZTS2, NDUFAF4, PCBP2, XPNPEP3, MDFIC, FGFR1, QSOX2, ERP29, MED8, ARRDC2, C4orf46, EIF1, KANK2, CLIC4, CCNL2, UBAC2, ABHD15, HIVEP1, MRPL39, OXSR1, JADE1,
NRBF2, ZC3H12A, ST13, ABCF1, PPP6R3, EDF1, PUS10, CREBRF, ORM2, CLTC, C2CD5, NDUFA2, CALCOCO1, MBD6, PIGM, GPAT3, PCID2, S100A13, PATL1, HSPA9, NATD1, NCBP1, CAVIN2, ZSWIM3, DNAJC11,
ZBTB7B, ANKRD9, IRS2, GUCD1, TRAPPC8, KANSL1, PTMS, LIPE, GET1, WDR18, UBXN8, RNF4, ZFAND3, SCAP, EVA1C, ECI1, NCBP2, CEP120, METTL4, SLC52A1, FERMT2, DBI, CD47, GBE1, ERGIC1,
UBR5, ANKS1A, ATP5MC3, HDLBP, ACOT8, THUMPD3, SYN2, POR, ARHGEF40, LMAN2L, PGP, PPP1R1A, SERPINF1, CALR3, CINP, HCFC1R1, ACYP2, MTDH, CDSN, EML3, ZNF219, LCTL, NAP1L4, GIT2, NOL7,
PCSK4, DEDD, C11orf86, GABARAPL1, THOC6, CHP1, PAN2, ZNF740, BCL2L13, EXD1, DECR1, S100A1, PDE4D, PSMF1, P4HB, FDX2, FXYD1, PHLDA3, QDPR, CCNG2, TMEM198, LMCD1, YWHAG, PPP1R15B, DENND6B,
ARL1, SIPA1L1, ZFR, MAPKBP1, MTHFR, MARVELD1, MAT2A, RPRD1B, CALHM6, GSK3A, ALDH6A1, NDUFA5, AKT2, KLF10, ACBD5, RERE, KCNE1, PPM1A, ORMDL3, TNS2, VEGFA, RC3H1, COQ9, MRPL21, ADHFE1,
SEC24C, ESRRA, CCDC88A, RBCK1, GPD1, LRP6, GALE, SRSF4, PLCB1, ZSCAN12, SLC25A25, ELMOD2, KIAA0930, CLPP, DCP1A, TXNL4A, MICALL1, CHUK, RIPOR1, STAT6, REEP5, ACSL1, SLC25A34, ACBD4, STAT1,
CDK14, S100A10, ZNF423, OTULIN, NME2, HSP90B1, ACADS, DNAJC19, CCDC57, LTBP3, PIMREG, MAIP1, TBL1XR1, LGALS3, SAV1, CDCA2, COQ3, CHRNA2, CIDEC, APOL6, ACOX2, PCNX4, SHLD2, UTP3, ZNF519,
COBLL1, MLST8, CRNKL1, SH3GL1, XRCC3, FNDC8, JMJD6, LGALS12, NMNAT1, CALU, EMC9, AOC3, CAT, PSAP, PRKACA, RMDN3, FABP5, RBM4B, SPARC, TTYH2, ATXN10, MPC1, TOMM40, UBE2D3, HSD17B8,
AGPS, LONP2, YWHAZ, ARL4A, GPN3, PLIN1, MMP11, HELB, CST3, SUCLA2, GABPA, PDHB, MSANTD3, SP3, ERMP1, NDEL1, ACADM, ZBTB7A, NFIL3, FBXL20, LMTK1, VIM, MKNK2, TMEM182, UBB,
STT3B, NDUFS6, PTEN, SERHL, TAF15, ZRANB1, QTRT2, SRSF2, OSMR, COX20, TYW5, ZNF689, UBC, PGM2, RNF14, LIMS1, LNPEP, ALDOA, TMEM216, ZHX1, CSNK1G2, MGAT1, ADCY10, LPCAT3, MLYCD,
ZNF438, GADD45A, CMPK1, MCRIP2, MRAP, TMED5, ROM1, AMZ2, ALDH3B2, PEX3, COX14, LCN2, C12orf57, ZNF768, TMEM253, MRE11, RPTOR, TRIM47, CAPRIN1, HACE1, PLA2G15, SRP19, TSPAN14, CPT1B, DGAT1,
CLUH, AGPAT3, BIRC6, ACBD3, NGLY1, CRTC2, ADCY6, PEX13, DAP, ENO1, FSD1L, RPL27, PEX2, ILRUN, PCCA, NABP1, SH3PXD2A, ADSS2, VAPA, PLAAT3, MAP3K12, NOS3, EIF2B3, PTPN4, NEK7,
TMEM245, TMEM168, RPL38, DTX4, BECN1, AIP, PAM16, CD99L2, VPS26A, CCNY, ENTPD4, AIFM2, LTC4S, BNIP3L, CAST, ZMYND8, KIAA0513, PHF5A, ACO2, ACOT7, GGNBP2, PPWD1, WAPL, MARS1, KLF11,
FKBP10, IRAK2, PABPN1, TXNIP, PRKAR2A, EXT1, PYM1, PHYHD1, NADK, PINK1, SLC25A20, VPS25, AQP7, AP5S1, HNRNPU, SWT1, ARMC7, HSPA5, UCKL1, SMARCC2, MMRN2, ZFAND5, ZNF655, AGPAT2, CAMK2D,
TRAK1, ARSB, NFKBIA, PNPLA8, DDX5, RAD51C, UPP1, TESK1, AP1G1, RAB44, CIAO3, C14orf180, MBTD1, TNFAIP2, RCL1, CIAPIN1, MPC2, HSD17B4, AMOTL2, DYNC2I1, SGK2, SCAF1, TBPL1, IBA57, COPS7B,
ZCRB1, DLAT, TNFRSF12A, LPL, SLC43A2, KAT7, RSBN1L, TOB2, GNE, CHCHD2, USP37, RORC, TXNDC12, ZNF672, CAV2, PLIN2, PDK4, CCDC71L, SERPINE1, CCDC80, SH3TC2, STAT5A, ADRA1D, GYS2, ANKRD11,
CASP8, VWA8, GSTO1, MGST1, SOD3, ISCA1, HSDL2, SLC1A4, PLPBP, EPPK1, TNPO3, PTGR2, CPSF1, DYRK1B, PDP2, SLC27A1, FZD8, TOR2A, TGIF1, DAGLA, CANX, SOD2, PC, ADCK2, CENPB,
DENND4B, RBM39, CYB5A, NUP133, REEP3, SSBP2, TPD52L2, NR1H3, IL6R, ZFP36L2, CRADD, NELFB, ASXL1, CAMKMT, EHMT1, UBAP1, CBX1, DEF8, MOB1A, SCD, HUS1, CHPF, NELFCD, DHRS9, PARP16,
PSMB2, PTP4A2, HERPUD1, TRIB3, PDLIM2, LGALS1, PHOSPHO1, ATXN2, ETV3, CNOT1, TEF, SLC5A6, SYNGR4, TECPR2, NUP85, PREPL, TOMM70, MRPS28, SLC25A46, RAB12, SENP1, LMBR1, OXNAD1, ENTPD5, COX5A,
C8orf76, HELZ, CENPK, MYL12B, ARF4, OXSM, INSR, DPH3, MED23, GAS5, ZNF326, CNOT9, CDK12, PPP2R2A, APBB3, FITM2, MAP3K6, MLF2, TPCN2, NECAP1, CALM1, PITPNM1, RASSF6, ARHGAP5, SLC25A10,
COA5, ACSM5, TMEM134, KLF15, NDUFB10, USP32, LRRC59, SAMD4A, MFSD11, POLR2H, CPSF4L, EIF5, HSPE1, GPT, METTL23, SETD4, GLUD1, NR4A3, CLOCK, FAM53B, ANKRD49, ACADVL, HR, SLC25A1, SLC39A13,
MRPS7, BPNT2, PAOX, ACADL, UNC50, IK, PKIG, RAB10, FFAR4, CBX4, MAP4K5, RNF6, VWA3A, EML6, KLF9, NRP1, AK1, RASA3, HCLS1, FAM216A, FABP4, CRAT, PPM1D, NUPR1, SSC4D,
CUTC, MBNL2, NR2C1, GALNT9, MTCH2, GCC2, PIM3, ZNF513, SF1, NAA60, TOB1, CREM, USPL1, MOGAT1, HACL2, DDIT3, SLC35A3, LMLN, ACAA2, IFRD1, G0S2, CYCS, DCAF11, TEAD1, SGCG,
P3H4, TRMT1L, DENR, PSMD6, ADRM1, CCDC18, ZBTB37, MTOR, BTF3L4, BRD2, CALM2, SLC25A39, PDGFRA, LZIC, YPEL3, PEX11G, MAPK8IP3, RNF220, KLHL7, UHRF2, C9orf72, CAVIN1, TTI1, CELA1, HLA-DMA,
SLC19A2, RNF187, SPRYD7, PPDPF, RPS19, KAT14, CDKN1A, TMEM143, NR1D1, PLIN4, RPS3A, SULT1A1, ETFA, IL1R1, DNAJB6, BHLHE40, PUS1, ASB15, LIN52, ZFAT, CBLB, ULK2, TMEM140, MSRA, ECHS1,
ABCC5, NFE2L1, RCHY1, PTPA, CHCHD10, C9orf85, H4C8, CS, ENPP2, ADAT2, HCAR1, BKGD, IGHMBP2, CDK4, SNAPC3, CARHSP1, HECTD2, HASPIN, BOC, SLC35A4, RMND5A, UTP18, PPHLN1, NDUFC2, NAA50,
ALDH9A1, SDCBP2, AOX1, CRAMP1, ARL2, BANP, RREB1, TMEM116, HSPD1, PPIC, ETFB, ORM1, ZNF770, WHAMM, MINK1, USP15, APOC3, FOXRED2, ITPRID2, CDC25A, ST3GAL2, ETFDH, GTF2H1, OSGIN1, ARL6IP1,
STK38, OSBPL1A, JDP2, ATP5PF, HPS5, TOR1AIP1

Set: TAF7L
TAF7-like RNA polymerase II, TATA box binding protein (TBP)-associated factor, 50kDa. This gene is similar to a mouse gene that encodes a TATA box binding protein-associated factor, and shows testis-specific expression. The encoded protein could be a spermatogenesis-specific component of the DNA-binding general transcription factor complex TFIID. Alternatively spliced transcript variants encoding different isoforms have been found for this gene. [provided by RefSeq, Dec 2009] (NCBI Entrez Gene Database, 54457)
Link: http://www.ncbi.nlm.nih.gov/gene/54457
